Organism: Homo sapiens
Source: ChEA3 tissue library, innate immunity
Content: genes co-expressed with the factor in samples of this tissue

Co-expressed genes (300):
RALGAPA1, TSSK3, KMT2C, PFN1P2, ULK4P2, SPEN, ZNF75D, FBXL4, RNPC3, DPP8, PPP1R12A, KMT2E, CDK13, USF3, RGPD2, EPB41, MASP2, MIS18BP1, RP11-1212A22.7, ZNF609, RALGAPA2, KIAA1755, BRI3BPP1, RP3-399J4.4, FAM193A,
SRCAP, RP11-420K14.6, RPEP4, EP300, AC005776.1, KATNB1, RP11-793H4.1, POU5F2, RP11-295B17.6, VWA7, DNAH1, TACR1, KLHL31, USP17L23, JMJD7-PLA2G4B, PCDHGA7, MYCBP2, ARID1A, SHISA8, USP34, RP11-763B22.7, ZNF813, PHC3, EDRF1, TRIM33,
RP11-147L13.7, RP11-219A15.1, USP17L7, EVX2, RPEL1, ZNF807P, H1-9P, RPL7AP2, RP11-98D18.7, MT1P3, RP11-645C24.6, AC098831.4, ACTG1P22, RP11-60E8.3, AC002519.6, DEFB135, INTS6L, CTD-3233P19.8, CTD-2036J7.1, AC074338.4, HMGB1P9, NR2C1, DCAF8, ANKRD17, RP11-67P15.1,
KMT2D, OACYLP, RPS4XP9, DENND6A, EP400, CCDC88C, SUSD5, RBM26, OR7E94P, ABCB11, RP11-193H5.8, BMS1P1, RP11-342M3.2, SMG1, ZFAND1, RP11-111F5.2, CTD-3145H4.1, IFNWP2, RP11-391L3.5, SGCA, FBXL20, TCERG1, RP11-1023L17.1, BMS1P16, PFN1P3,
HSFY1, TMEM154, AC108938.5, RP3-370M22.8, AC002075.4, RP11-190C22.1, PROSER1, AL109923.1, RNF111, EPB41L4A, RBM33, EIF3LP2, IGHV3-53, MED12, RPL23AP3, ZNF621, RP11-539G18.1, JMJD1C, RPL12P29, ATM, RP11-927P21.5, RC3H2, PARGP1, P2RX5, PRRC2C,
U2SURP, INTS3, AC009487.6, HERC3, TXLNG, UGT1A7, NCOR1, NIPBL, N4BP2L2, ITPRID1, ZBTB44, PTPRB, TNPO1P1, PLGLB2, SLC4A9, GPATCH8, ATXN2, TSHZ1, PHF12, ROCK1, GTF2H2C, GATAD2B, SIPA1L3, SP1, UBE4B,
PABPC1L, NPIPB9, DHFR2, ZFP37, PRR14L, LRRC37A4P, POM121, PDXDC2P, CROCCP2, MTDH, TRIM60P18, LCOR, DOCK5, PLGLB1, FRY, NR2C2, RP11-206L10.2, DAAM2, CHD9, SDR16C6P, NSD1, AKR1B10P2, SRP72, CREBBP, ELMOD3,
PIK3C3, APAF1, KIAA1143, VHL, UGT2B7, POLR2J3, WNK1, BCLAF1, TEKT3, SELE, TAOK3, FRYL, SRRM2, ZNF587, PHF20L1, RNF44, BRD10, TPP2, B3GLCT, ZNF518A, EEF1A1P3, TRAPPC8, EIF4B, CICP16, TTLL3,
TAF1, UBR2, THOC2, TMSB10P1, R3HDM1, HCFC1, NIN, SLC12A6, SMG1P1, AL365181.1, TTC27, MCTP2, HELZ, BIRC6, ASXL2, HNRNPA1P49, MCPH1, MPV17L, GTF2IP12, RPS11P5, LRRC37A3, R3HDM2, ZNF587P1, UBAP2, CLLU1,
RPRD2, DUXAP9, SCAF8, CASP8AP2, RPL23AP2, TET3, PRDM10, AKAP19, ARFGEF1, AGO3, USP17L2, CDK12, ZNF37A, SP3, KCNJ13, RP11-311P8.2, INSC, CLCN6, EEA1, POM121C, STAG3L5P, ZNF454, INO80D, RANBP2, MLLT10,
NKTR, SPAAR, UGGT1, ZNF24, GTPBP10, SRRM1, MESP1, FAM157A, MTATP6P1, THRAP3, NEMF, PRPF40A, ZNF430, RPL21P39, YBX1P10, NIF3L1, GPR18, RP11-1305N21.3, MYSM1, ZNF800, ZC3H11A, DUX4L37, WDR90, PALS2, RAD1,
KANSL1, RP11-619A10.1, RP11-1070B7.3, SETD2, RP11-274B21.2, RPL5P3, NECAP1, PRP4K, MIDEAS, RFX7, ZNF141, ARID4A, FAM163A, RPL32P3, IGSF10, LRRC37BP1, ZNF37BP, TRRAP, IGHV1-24, FCHO1, ASH1L, REST, SLMAP, LENG8, FAM135A

Transcription factor: ZNF236 (zinc finger protein 236)
